# Knl1/Spc105 complex

Organism: Homo sapiens
Source: Gene Ontology annotations
Aspect: cellular component
Evidence codes: IDA direct assay

A kinetochore subcomplex that binds to centromeric chromatin and forms part of the outer kinetochore. It is involved in kinetochore-microtubule binding, recruiting microtubule binding outer kinetochore subunits. It is essential for kinetochore binding by components of the spindle assembly checkpoint. In humans, budding and fission yeast, it consists of KNL1/ZWINT, Spc105p/Kre28p and Spc7/Sos1, members of the Panther PTHR28260 and PTHR37329 families, respectively.

Genes annotated directly (2):
- KNL1 (kinetochore scaffold 1): part of, IDA PMID:27881301
- ZWINT (ZW10 interacting kinetochore protein): part of, IDA PMID:27881301

Identifier: GO:0180019
Synonyms: KNL-1 complex; KNL1 complex; Spc105 complex; Spc105p/Kre28p complex
Parent terms: is a protein-containing complex; part of outer kinetochore
